Organism: Sus scrofa
Source: Gene Ontology annotations
Aspect: biological process
Evidence codes: IEA electronic annotation

Genes annotated directly (1):
- PDXP (pyridoxal phosphatase): involved in, IEA

GO term: vitamin B6 catabolic process
The chemical reactions and pathways resulting in the breakdown of any of the vitamin B6 compounds; pyridoxal, pyridoxamine and pyridoxine and the active form, pyridoxal phosphate.
Identifier: GO:0042820
Synonyms: vitamin B6 breakdown; vitamin B6 catabolism; vitamin B6 degradation
Parent terms: is a water-soluble vitamin catabolic process; is a vitamin B6 metabolic process; is a pyridine-containing compound catabolic process
Child terms with annotated genes: pyridoxal 5'-phosphate catabolic process (1)
